GO term: siderophore-iron import into cell
Species: Schizosaccharomyces pombe
Database: Gene Ontology annotations
Description: A process in which iron (Fe3+) is solubilized by ferric iron-specific chelators, known as siderophores is imported into the cell by transmembrane transport or endocytosis.
Identifier: GO:0033214
Synonyms: iron assimilation by chelation and transport
Parent terms: is a import into cell; is a siderophore-dependent iron import pathway; is a iron coordination entity transport
Aspect: biological process
Evidence codes: IBA biological aspect of ancestor; IMP mutant phenotype

Genes annotated directly (4):
- frp2 (ferric-chelate reductase Frp2): involved in, IBA
- str2 (siderophore-Fe(3+) transporter Str2): involved in, IBA
- str1 (siderophore-Fe(3+) transporter Str1): involved in, IMP PMID:12888492; IBA
- frp1 (Fe(3+)-chelate reductase Frp1): involved in, IBA
